Organism: Mus musculus (genes given as human orthologs)
Source: Harmonizome dataset MPO Gene-Phenotype Associations
Set type: phenotype
Association: gene-phenotype associations from phenotyping studies of knockout mice
Measurement: association by various assays depending on phenotype

Genes (3):
- SLC6A3 (solute carrier family 6 member 3)
- APOE (apolipoprotein E)
- PROP1 (PROP paired-like homeobox 1)

Gene set: hypopituitarism
Diminution or cessation of secretion of one or more hormones from the anterior pituitary gland (including LH; FOLLICLE STIMULATING HORMONE; SOMATOTROPIN; and CORTICOTROPIN). This may result from surgical or radiation ablation, non-secretory PITUITARY NEOPLASMS, metastatic tumors, infarction, PITUITARY APOPLEXY, infiltrative or granulomatous processes, and other conditions.. A condition of diminution or cessation of secretion of one or more hormones from the anterior pituitary gland. This may result from surgical or radiation ablation, non-secretory pituitary neoplasms, metastatic tumors, infarction, pituitary apoplexy, infiltrative or granulomatous processes, and other conditions. (Experimental Factor Ontology, EFO_0001380)
Link: http://www.informatics.jax.org/searches/Phat.cgi?id=MP:0003348
